Organism: Homo sapiens
Source: Enrichr library Rummagene transcription factors
Set type: gene sets mined from supplementary tables of open-access papers
Resource: https://rummagene.com/

Genes (10):
- ADRA2A (adrenoceptor alpha 2A)
- ATP1B3 (ATPase Na+/K+ transporting subunit beta 3)
- CACNG6 (calcium voltage-gated channel auxiliary subunit gamma 6)
- GRIN2C (glutamate ionotropic receptor NMDA type subunit 2C)
- ITPR1 (inositol 1,4,5-trisphosphate receptor type 1)
- PIK3R5 (phosphoinositide-3-kinase regulatory subunit 5)
- PLCB2 (phospholipase C beta 2)
- PLCB3 (phospholipase C beta 3)
- PLXNB2 (plexin B2)
- PRKCA (protein kinase C alpha)

Gene set: PMC3102637-1471-2105-12-99-S2.XLSX-11 Sigpathways In AA P 0 001-Unnamed 49 TEAD1
Study: PMC3102637
